Gene list: TOV-112D
Species: Homo sapiens
Database: Harmonizome dataset COSMIC Cell Line Gene CNV Profiles
Description: TOV-112D is a human epithelial cell line initiated in October of 1992 from a patient with early onset ovarian cancer. The patient was of French-Canadian descent with an unknown family history of ovarian cancer. (Experimental Factor Ontology, EFO_0005263)
Set type: cell line
Association: gene-cell line associations by copy number variation of gene across cell lines
Measurement: copy number variation by microarray

High copy number (27):
- TMEM253 (transmembrane protein 253)
- RPGRIP1 (RPGR interacting protein 1)
- ZNF219 (zinc finger protein 219)
- HNRNPC (heterogeneous nuclear ribonucleoprotein C)
- LINC00641 (long independently transcribed non-coding RNA 641)
- OR5AU1 (olfactory receptor family 5 subfamily AU member 1)
- RNASE8 (ribonuclease A family member 8)
- CHD8 (chromodomain helicase DNA binding protein 8)
- RAB2B (RAB2B, member RAS oncogene family)
- SLC39A2 (solute carrier family 39 member 2)
- ARHGEF40 (Rho guanine nucleotide exchange factor 40)
- NDRG2 (NDRG family member 2)
- SNORD8 (small nucleolar RNA, C/D box 8)
- RNASE7 (ribonuclease A family member 7)
- METTL17 (methyltransferase like 17)
- RNASE13 (ribonuclease A family member 13 (inactive))
- SNORD9 (small nucleolar RNA, C/D box 9)
- TPPP2 (tubulin polymerization promoting protein family member 2)
- SUPT16H (SPT16 homolog, facilitates chromatin remodeling subunit)
- RNASE2 (ribonuclease A family member 2)
- RNASE2CP (ribonuclease A family member 2C, pseudogene)
- IGHG1 (immunoglobulin heavy constant gamma 1 (G1m marker))
- IGHE (immunoglobulin heavy constant epsilon)
- IGHD (immunoglobulin heavy constant delta)
- ADAM6 (ADAM metallopeptidase domain 6 (pseudogene))
- FAM30A (family with sequence similarity 30 member A)
- LINC00226 (long independently transcribed non-coding RNA 226)

Low copy number (6):
- LOC439994
- NUTM2A-AS1 (NUTM2A antisense RNA 1)
- UGT2B28 (UDP glucuronosyltransferase family 2 member B28)
- OR52N5 (olfactory receptor family 52 subfamily N member 5)
- OR52N1 (olfactory receptor family 52 subfamily N member 1)
- BTNL3 (butyrophilin like 3)
